# H3K4me1 liver mm9 (part 2 of 2)

Organism: Mus musculus
Source: Enrichr library ENCODE Histone Modifications 2015
Set type: genes marked by a histone modification in a cell type, from ChIP-seq
Resource: http://genome.ucsc.edu/ENCODE/downloads.html

Genes, continued:
Klhdc8b, Klhl10, Klhl17, Klhl18, Klhl42, Klhl5, Klhl6, Klrb1c, Kmt5b, Kmt5c, Kpna3, Kptn, Kremen2, Krt20, Krt222, Krt23, Krt8, Krtcap2, Ksr2, Ktn1, Ky, Kyat3, Kynu, L1cam, L3mbtl4,
Lair1, Lalba, Lama1, Lamc3, Lamtor4, Lancl3, Large1, Lax1, Lbhd2, Lbx2, Lca5, Lclat1, Ldb2, Ldhb, Ldhd, Ldlrad3, Lect2, Lgals1, Lgals7, Lgi3, Lgi4, LHFP, Lhfpl4, Lhfpl5, Lhpp,
Lhx8, Liat1, Lima1, Limd2, Limk2, Lin7b, Lingo2, Lingo4, Liph, Lipt1, Lipt2, Llph, Lmbr1, Lmo7, Lmtk3, Lmx1b, LOC100503496, LOC666331, Lonp1, Loxl3, Lpar2, Lpar5, Lpcat2, Lpl, Lpxn,
Lrat, Lratd2, Lrfn2, Lrmda, Lrp11, Lrp2bp, Lrp3, Lrr1, Lrrc23, Lrrc24, Lrrc32, Lrrc34, Lrrc36, Lrrc39, Lrrc4, Lrrc45, Lrrc49, Lrrc61, Lrrc73, Lrrc74b, Lrrc75b, Lrrc8b, Lrrc8e, Lrrn3, Lrrn4cl,
Lrrtm2, Lrtm1, Lsmem1, Lss, Ltb4r2, Ltbp1, Ltbp4, Ltc4s, Ly6g5b, Ly6g6f, Ly96, Lysmd2, Mab21l2, Mad2l2, Magee1, Magee2, Magohb, Malat1, Man1b1, Maoa, Map10, Map1a, Map1lc3a, Map3k20, Map3k6,
Map3k9, Map4k1, Map4k2, Gckr, Map6d1, Map9, Mapk11, Mapk12, Mapk15, Mapk3, Mapk8ip1, Mapk8ip2, Mapkapk3, Masp2, Mast1, Mast2, Mat2b, Matcap1, Matk, Matn3, Mbd4, Mbl2, Mblac1, Mbnl1, Mboat1,
Lpcat4, Mboat4, Mc5r, Mcc, Mccc1, Mccc1os, Mcf2, Mchr1, Mcm2, Mcoln1, Mcoln2, Mcpt1, Mcpt2, Mcrip2, Mcts1, Mcts2, Mcub, Mdfic, Mdga1, Me3, Meaf6, Med16, Med21, Med31, Med6,
Mef2b, Megf10, Megf6, Mei4, Meiob, Hgf, Metap1d, Metrn, Metrnl, Mettl1, Mettl13, Mettl18, Mettl2, Mettl24, Mettl4, Mettl8, Mff, Mfge8, Mfng, Mfsd2a, Mfsd6, Mgarp, Mgl2, Mgmt, Mia2,
Micu3, Mien1, Milr1, Mindy4, Miox, Mir100, Mir101b, Mir1188, Mir125a, Mir127, Mir130b, Mir132, Mir141, Mir145a, Mir148a, Mir148b, Mir149, Mir17, Mir18, Mir188, Mir1894, Mir1904, Mir1934, Mir1936, Mir193b,
Mir1966, Mir1967, Mir1983, Mir200a, Mir205, Mir210, Mir212, Mir22, Mir290a, Mir291a, Mir292, Mir297a-3, Mir297c, Mir301b, Mir3064, Mir3069, Mir3070b, Mir3083, Mir3086, Mir3092, Mir3095, MIR3096B, Mir3099, Mir31, Mir3103,
Mir337, Mir339, Mir345, Mir383, Mir3968, Mir3971, Mir425, Mir449c, Mir453, Mir467f, Mir485, Mir486, Mir493, Mir5100, Mir511, Mir5126, Mir5132, Mir5136, Mir540, Mir665, Mir668, Mir674, Mir677, Mir681, Mir686,
Mir688, Mir695, Mir700, Mir9-1, Mir9-2, Mirg, Mirt1, Mirt2, Mitd1, Mixl1, Mki67, Mlf1, Mllt10, Mlph, Mmp11, Mmp19, Mmp28, Mmp8, Mnd1, Mnmip1, Mogat2, Mogs, Mon1b, Morc3, Morc4,
Morn4, Morn5, Moxd1, Mpdz, Pfn2, Mphosph6, Mpi, Mpo, Mpp4, Mpp7, Mpzl3, Mr1, Mrap2, Mrc1, Mre11a, Mrgpre, Mrln, Mrm1, Mrm2, Mrpl11, Mrpl13, Mrpl22, Mrpl30, Mrpl36, Mrpl37,
Mrpl45, Mrpl53, Mrps16, Mrps18a, Mrps18c, Mrps2, Mrps21, Mrps22, Mrps26, Mrps5, Mrps9, Msi1, Msrb2, Mst1r, Mstn, Msto1, Msx1, Msx3, Mt2, Mt4, Mtap, Mtbp, Mterf2, Mthfd1l, Mthfd2,
Mtmr7, Mtrr, Mturn, Mtx2, Mtx3, Muc13, Mup21, Mus81, Mvb12a, Mvb12b, Mvp, Mx2, Mxra7, Myadml2, Mybl2, Myef2, Myg1, Myl7, Myl9, Mylip, Myo1h, Myo5b, Myo7a, Myo7b, Myof,
Myom1, Mysm1, Myzap, Mzf1, Nacc1, Naglu, Nagpa, Nags, Naip2, Nanos3, Nans, Nap1l1, Nasp, Nat10, NAT6, Nat8, Nat8f5, Naxe, Ncam2, Ncaph, Ncf4, Nckap5, Ncoa7, Ncor1, Ndfip2,
Ndrg2, Ndrg4, Ndufa1, Ndufa13, Ndufb8, Ndufc1, Necab3, Nedd1, Nedd9, Nefh, Neil2, Neil3, Nek4, Nek9, Nelfb, Nemp1, Neto1, Neu3, Neurl1a, Neurl1b, Neurl2, Neurog3, Nexn, Nfam1, Nfatc2ip,
Nfe2l3, Nfkbiz, Nhlrc1, Nhsl1, Niban1, Nicn1, Nid2, Nif3l1, Nipa1, Nipal2, Nit2, Nkapl, Nkx2-3, Nkx2-6, Nkx3-1, Nkx6-1, Nle1, Nlgn3, Nlrp12, Nlrp6, Nlrx1, Nmb, Nme5, Nme6, Nmnat2,
Nmu, Noc4l, Nod2, Nol10, Nol12, Nol3, Nos2, Npb, Nphs2, Npl, Cnp, Nppc, Npr1, Nptx2, Nr1i3, Nr2c2ap, Nr2f1os, Nr3c1, Nr4a1, Nr5a2, Nradd, Nras, Nrde2, Nrg4, Nrip2, Nrip3,
Nrsn1, Nrtn, Nsd1, Nsg2, Nsmce1, Nsmf, Nsun6, Nsun7, Nt5c, Nt5c2, Nt5c3b, Nt5m, Ntf5, Ntmt1, Ntn3, Ntn4, Nuak2, Nudt1, Nudt13, Nudt17, Nudt22, Nudt8, Nup107, Nup37, Nup85,
Nup93, Lnpk, Nxn, Nxpe3, Nxpe4, Nxph1, Nxph3, Nyap1, Oacyl, Oas2, Oasl1, Oasl2, Obi1, Ociad2, Odad3, Odad4, Ofd1, Ogdhl, Ogfod2, Olfml1, Olfml2a, Olfml3, Olr1, Onecut3, Opn3,
Oprl1, Or2y15, Or51b4, Or52a5, Or5au1, Or5m5, ORF61, Osbp2, Osbpl7, Oscp1, Osgin1, Osgin2, Osmr, Osr1, Otulinl, Ovgp1, Ovol1, Oxct1, Oxld1, P2rx1, P2rx2, P2rx3, P2rx5, P2rx6, P2ry12,
P2ry14, P3h4, P4ha3, P4htm, Pabpc5, Padi2, Pafah1b3, Pafah2, Pah, Pak3, Pak5, Pak6, Palb2, Palm, Pam, Panx2, Papolg, Papss1, Paqr5, Paqr7, Pard3b, Pard6a, Pard6g, Parp10, Parp11,
Parp2, Parpbp, Patj, Pax9, Pbdc1, Pbx4, Pcbp3, Pcdh17, Pcdh18, Pcdh19, Pcdh8, Pcdhgb7, Pclaf, Pclo, Pcmtd2, Pcolce2, Pcp2, Pcsk4, Pcyox1l, Pdcd2l, Pdcd7, Pde11a, Pde1b, Pde1c, Pde2a,
Pde4c, Pde8b, Pdia2, Pdk4, Pdlim4, Pdss1, Pdss2, Pdxp, Pdzd11, Pdzd9, Pdzk1, Pecr, Peli3, Pepf, Perm1, Pex11a, Pex11b, Pex26, Pex7, Pfdn1, Pfdn6, Pfkfb4, Pfkp, Pfn3, Pfn4,
Pgap6, Pgbd5, Pggt1b, Pgls, Pglyrp2, Pgm1, Pgm5, Phactr2, Phf19, Phka1, Phlda2, Phospho1, Phpt1, Phtf1, Phtf1os, Phyhd1, Phyhipl, Pianp, Pias3, Pierce1, Pigh, Pigyl, Pigz, Pih1d1, Pik3cd,
Pin1rt1, Pink1, Pip5kl1, Pithd1, Pitpnm1, Pitrm1, Pitx2, Pitx3, Pkd1l3, Pkdrej, Pkhd1, Pkhd1l1, Pkia, Pkn3, Pla1a, Pla2g10, Pla2g1b, Pla2g4e, Pla2g7, Pla2r1, Plaat5, Plac8, Plat, Platr8, Plaur,
Plb1, Plcb3, Pld2, Pld3, Plec, Plek2, Plekha3, Plekhd1, Plekhd1os, Plekhg1, Plekhg5, Plekhh1, Plekhh2, Plekhm2, Plekhm3, Plekhn1, Plekhs1, Plin5, Plod2, Plpbp, Plpp7, Pls1, Plscr4, Plvap, Plxna3,
Plxnc1, Pmaip1, Pmel, Pnck, Pnma8b, Pnp, Podn, Pogk, Poglut1, Pold3, Pold4, Pole2, Polr1e, Polr1h, Polr1has, Polr2d, Polr2k, Polr3b, Pom121, Pom121l2, Pomgnt1, Pomk, Pomt1, Pon3, Pop4,
Pop5, Pou2f2, Pou5f2, Ppa2, Ppargc1a, Ppdpf, Ppfia2, Ppfia3, Pphln1, Ppid, Ppih, Ppil1, Ppil2, Ppil4, Ppp1r13l, Ppp1r18, Ppp1r36, Ppp1r36dn, Ppp1r3b, Ppp1r42, Ppp2cb, Ppp2r1b, Ppp2r2a, Ppp3cc, Ppp4c,
Ppp4r2, Ppp4r4, Pram1, Pramel12, Prc1, Prdm9, Prdx2, Prelid3a, Prelp, Prex1, Prf1, Prg2, Prg4, Prickle3, Prkar2a, Prkrip1, Prmt5, Prmt6, Prmt9, Prob1, Proc, Procr, Prokr1, Prokr2, Prox2,
Prpf3, Prpf39, Prpf6, Prps2, Prpsap2, Prr15, Prr29, Prr33, Prrg2, Prrt4, Prss57, Prss8, Prune1, Prx, Prxl2b, Prxl2c, Psd, Psd3, Psd4, Psg16, Psmb10, Psmb8, Ptch2, Pter, Ptgdr2,
Ptger1, Ptger4, Pgf, Ptgfrn, Ptgs1, Ptgs2os, Pthlh, Ptk2, Ptk6, Ptp4a3, Ptpdc1, Ptpn18, Ptpn22, Ptpn7, Ptprb, Ptprcap, Ptprh, Ptprm, Ptprn2, Ptprr, Ptprv, Ptprz1, Ptrh1, Ptrhd1, Puf60,
Pus3, Pxk, Pycr1, Pycr2, Pycr3, Pygo1, Pyroxd2, Pyurf, Qprt, Qrsl1, Qtgal, Qtrt1, Rab11fip1, Rab11fip2, Rab11fip4, Rab19, Rab1b, Rab22a, Rab23, Rab26, Rab26os, Rab27b, Rab36, Rab38, Rab3b,
Rab3gap1, Rab3il1, Rab40b, Rab42, Rab7, Rabep2, Rabepk, Rad51c, Rad9a, Radx, Rag1, Ramacl, Ramp1, Ramp3, Ranbp3l, Rangrf, Rap1gap, Rapgef1, Rapgef2, Rapgef3, Rapgef4, Rapgefl1, Rarres2, Rasa2, Rasa4,
Rasal1, Rasal3, Rasd1, Rasef, Rasgef1a, Rasgef1c, Rasgrp1, Rasgrp2, Rasgrp3, Rasl11a, Rasl11b, Rasl12, Rasl2-9, Rassf6, Rassf9, Rbakdn, Rbm20, Rbm24, Rbm41, Rbm47, Rbm8a, Rcbtb2, Rcc1l, Rce1, Rcor2,
Rcvrn, Rdh11, Rdh12, Rdh19, Rdh5, Rdh7, Rdx, Rec114, Rec8, Reep2, Rell2, Rem2, Rex1bd, Rexo2, Rexo5, Rfc5, Rflnb, Rfx2, Rfx5, Rfx6, Rfx8, Rgl1, Rgma, Rgs1, Rgs10,
Rgs12, Rgs18, Rgs19, Rgs22, Rgs5, Rgs6, Rgs7, Rgs7bp, Rgs9, Rgs9bp, Rhbdf2, Rhbdl1, Rhbdl2, Rhoh, Rhoj, Rhoq, Rhot2, Rhov, Rhpn1, Ribc2, Riiad1, Rilpl1, Rimbp3, Rimkla, Rimklb,
Rims1, Rin1, Rin2, Rinl, Cck, Ripk3, Ripor2, Rit1, Rmdn2, Rnase1, Rnase12, Rnase13, Rnase6, Rnaseh2a, Rnd1, Rnf113a1, Rnf128, Rnf182, Rnf186, Rnf207, Rnf216, Rnf224, Rnf225, Rnf227, Rnf25,
Rnf40, Rnpep, Robo3, Rorb, Rp1, Rpap1, Rpap2, Rpap3, Rpf2, Rpl22l1, Rpl8, Rpp25, Rpp40, Rpph1, Rps15, Rps15a-ps4, Rps24, Rps6ka4, Rps6ka5, Rps6kc1, Rps6kl1, Rpusd1, Rpusd2, Rrad, Rrn3,
Rrp1b, Rsad2, Rsph1, Rsph4a, Rsph9, Rtbdn, Rtca, Rtkn2, Rtl3, Rtl4, Rtl9, Rtn2, Rtn4ip1, Rtp3, Rtraf, Rubcn, Rubie, Rufy4, Runx2, Ruvbl2, Rwdd2b, Ryr1, S100a1, S100a13, S100a2,
S100a5, S100a6, S100a8, S100g, S1pr5, Saa2, Sack1g, Sall2, Samd12, Samd4, Samsn1, Sanbr, Sapcd1, Sart1, Sbk2, Sbk3, Sbspon, Scaper, Scarf2, Scarletltr, Scarna13, Scart1, Scel, Scg5, Scgb1a1,
Scin, Scml2, Scml4, Scn1b, Scn3b, Scn5a, Scnn1a, Scrn1, Scrt2, Sct, Scube1, Scube2, Scyl1, Sdc3, Sdr39u1, Sec22a, Sec22b, Sec22c, Sec61g, Selenbp1, Selenbp2, Selenoh, Selenon, Sell, Selplg,
Sema5b, Sema6b, Sema6c, Sepsecs, Septin1, Septin12, Septin5, Serac1, Sergef, Serinc4, Serp2, Serpina11, Serpina3n, Serpina7, Serpinb8, Serpinb9, Serpinc1, Serpine1, Serpine2, Serpinf1, Sertm1, Sertm2, Setbp1, Setd7, Setmar,
Sez6l2, Sfmbt1, Sfrp1, Sfrp4, Sft2d1, Sft2d3, Sfxn3, Sfxn4, Sgcb, Sgcz, Sgip1, Spp1, Sgpp2, Sgsm3, Sh2b2, Sh3bgr, Sh3bp1, Sh3kbp1, Sh3rf1, Sh3tc1, Sh3yl1, Shank3, Shbg, Shc4, Shcbp1l,
Shisa3, Shisa4, Shisal2a, Shisal2b, Shmt1, Shq1, Siae, Siah3, Sidt1, Sigirr, Sim2, Sipa1, Sipa1l2, Sipa1l3, Sirt4, Six3, Skap2, Skic8, Skida1, Skor1, Sla2, Slamf1, Slamf9, Slc10a1, Slc10a3,
Slc10a6, Slc11a1, Slc13a2, Slc13a5, Slc15a1, Slc16a3, Slc16a4, Slc16a5, Slc17a2, Slc17a9, Slc18a2, Slc18b1, Slc19a1, Slc19a3, Slc1a1, Slc1a3, Slc22a13b, Slc22a21, Slc22a26, Slc22a3, Slc22a4, Slc23a3, Slc24a5, Slc25a19, Slc25a21,
Slc25a22, Slc25a23, Slc25a36, Slc25a45, Slc25a46, Slc25a47, Slc26a1, Slc26a7, Slc29a1, Slc29a2, Slc2a4, Slc2a8, Slc30a2, Slc31a2, Slc33a1, Slc34a3, Slc35b3, Slc35b4, Slc35c1, Slc35d2, Slc35e4, Slc35f2, Slc35f3, Slc36a1os, Slc36a2,
Slc36a4, Slc37a1, Slc37a2, Slc37a4, Slc38a11, Sat2, Slc39a11, Slc39a5, Slc39a6, Slc41a1, Slc44a4, Slc47a2, Slc4a5, Slc4a9, Slc51a, Slc51b, Rft1, Slc52a3, Slc5a11, Slc5a4b, Slc5a5, Slc60a2-ps1, Slc60a2-ps2, Slc66a3, Slc67a1,
Slc67a2, Slc68a1, Slc6a12, Slc6a13, Slc6a20a, Slc6a3, Slc6a8, Slc7a11, Slc7a4, Slc7a5, Slc7a7, Lat2, Slc8a2, Slc8b1, Slc9a3, Slc9a5, Slc9a8, Slc9b2, Slco2b1, Slco4c1, Slco5a1, Slf1, Slfn10, Slfn3, Slit2,
Slpi, Smarcd1, Smc1b, Smco2, Smim26, Smim30, Smim33, Smim43, Smlr1, Smox, Smpd4, Smpd5, Smpdl3a, Smpdl3b, Snai3, Snap91, Snca, Snhg11, Snora28, Snora2b, Snora31, Snora33, Snora44, Snora52, Snora61,
Snora68, Snora69, Snord16a, Snord34, Snord35a, Snord37, Snord42a, Snord4a, Snord52, Snord61, Snord65, Snord69, Snord71, Snord73b, Snord83b, Snord88c, Snord93, Snrnp40, Snrpa1, Snta1, Snx12, Snx20, Xdh, Sox2, Sox6,
Sp7, Spa17, Spaca6, Spaca9, Spag1, Spag6, Spag8, Spata17, Spata2l, Spata31d1d, Spata32, Spata4, Spata45, Spats1, Spats2l, Spcs3, Spdya, Specc1, Spef1, Spef2, Spg21, Sphk1, Spi1, Spidr, Spink1,
Spink2, Spink4, Spint1, Spint2, Spint4, Spire1, Spmap2l, Spmip3, Spmip5, Spns1, Sra1, Srms, Srp9, Srpk1, Ssh3, Ssna1, St3gal2, St7, St8sia5, St8sia6, Stac2, Stag3, Stambpl1, Stap1, Star,
Stard6, Stat5a, Stc1, Stil, Stimate, Sting1, Stk26, Stk32a, Stk33, Stk36, Stmnd1, Stmp1, Ston1, Stpg1, Stpg2, STRA13, Strip2, Strn4, Stum, Stx18, Stx3, Stx6, Stxbp1, Stxbp2, Stxbp5l,
Sucla2, Sult1a1, Sult2a3, Sult2a7, Sult4a1, Sumf1, Sun1, Sun3, Susd2, Susd3, Susd4, Suv39h1, Suv39h2, Sv2c, Syce2, Syn2, Synb, Syne4, Syngr1, Syngr3, Syngr4, Syt13, Syt9, Sytl1, T2,
Tacc2, Tada2a, Taf1b, Taf4b, Taf8, Tagln3, Tal2, Tamalin, Tars3, Tasor, Tatdn1, Tbc1d10c, Tbc1d19, Tbc1d2, Tbc1d32, Tbc1d9, Tbce, Tbl3, Tbrg1, Tbrg3, Tbx18, Tbx20, Tbx21, Tbx3os1, Tbx4,
Tbxa2r, Tbxas1, Tcaf1, Tcaf2, Tcaim, Tcam1, Tcea2, Tceal5, Tcf19, Tcn2, Tcof1, Tctn1, Tctn2, Tdrd5, Tdrkh, Tead4, Tefm, Tek, Tekt1, Tekt2, Telo2, Tent5b, Terb1, Tes, Tesmin,
Tex14, Tex22, Tex54, Tfap2c, Tfb1m, Tff3, Tfip11, Tfpi, Tfpi2, Tgfb1i1, Tgtp1, Thap3, Thap7, Thbd, Thbs1, Thbs3, Them5, Them6, Them7, Themis2, Thg1l, Thnsl1, Thsd7a, Thumpd1, Ticam2,
Ticrr, Tie1, Tigd3, Timd2, Timm10b, Timm50, Timp4, Tjap1, Tk2, Tlcd2, Tle5, Tle6, Tll1, Tlr1, Tlr3, Tlr4, Tm4sf5, Tm6sf2, Tm9sf4, Tmc3, Tmc5, Tmc7, Tmcc3, Tmco6, Tmed4,
Tmeff2, Tmem102, Tmem106a, Tmem108, Tmem119, Tmem130, Tmem132a, Tmem139, Tmem145, Tmem151a, Tmem154, Tmem158, Tmem161a, Tmem169, Tmem171, Tmem184c, Tmem190, Tmem198, Tmem200b, Tmem205, Tmem208, Tmem218, Tmem221, Tmem223, Tmem229a,
Tmem232, Tmem238, Tmem25, Tmem253, Tmem258, Tmem269, Tmem273, Tmem278, Tmem35b, Tmem37, Tmem38a, Tmem40, Tmem42, Tmem44, Tmem63c, Tmem69, Tmem71, Tmem79, Tmem82, Tmem8b, Tmem9, Tmem91, Tmem95, Tmod1, Tmod3,
Tmod4, Tmprss9, Tmsb15b2, Tmt1b, Tmtc3, Tmx2, Tnfaip8l2, Tnfrsf11a, Tnfrsf13c, Tnfrsf22, Tnfrsf23, Tnfrsf26, Tnfsf10, Tnfsf12, Tnfsf15, Tnfsf18, Tnip3, Tnk1, Tnni3, Tnnt2, Tns4, Tom1, Tomm20l, Tomm22, Top1mt,
Top2a, Tor4a, Lcp1, Tpp1, Tprg1l, Tpsg1, Tpst1, Trabd2b, Tradd, Traf1, Traf3ip2, Traf6, Traf7, Trak1, Tram1l1, Trappc2, Trappc2l, Trappc6b, Trib2, Trim10, Trim13, Trim15, Trim16, Trim17, Trim2,
Trim21, Trim3, Trim46, Trim55, Trim71, Trim72, Trim9, Triobp, Trip13, Trmt10b, Trmt13, Trmt2b, Trmt6, Trnau1ap, Trp53cor1, Trp53rkb, Trpa1, Trpm6, Trps1, Trpt1, Trub1, Tsen15, Tsen34, Tshz1, Tspan3,
Tspan9, Tspyl4, Tssk6, Ttk, Ttc12, Ttc13, Ttc16, Ttc19, Ttc28, Ttc33, Ttc36, Ttc8, Ttf2, Ttl, Ttll1, Ttll7, Ttll8, Ttyh1, Ttyh2, Tuba1b, Tuba8, Tubg2, Tuft1, Tulp3, Tvp23a,
Twf1, Twsg1, Txlnb, Txndc15, Txndc16, Tyms, Tyro3, Tyw1, Ubap1, Ubd, Ube2o, Ube2u, Ube2v2, Ube4a, Ubiad1, Ubl3, Ubl5, Ubl7, Ubxn6, Uckl1os, Ufsp2, Uggt2, Ugt1a10, Ugt1a6b, Ugt1a7c,
Ugt2b36, Ugt3a2, Uimc1, Ulk4, Unc13a, Unc13b, Unc45a, Unc5b, Unc5cl, Unc93b1, Ung, Upf3a, Upp1, Upp2, Uprt, Uqcc2, Uqcc5, Uqcrb, Uqcrc1, Urah, Use1, Ushbp1, Usp11, Usp27x, Usp29,
Usp33, Usp44, Usp49, Usp54, Utp15, Utp20, Utp6, Uxt, Vamp5, Vangl1, Vars2, Vasn, Vat1, Vax2, Vcpkmt, Vdr, Vegfd, Vgll2, Vgll3, Vgll4, Vill, Vim, Vipr2, Vnn1, Vopp1,
Vps11, Vps13d, Vps28, Vps33b, Vps35l, Vps37b, Vps39, Vps50, Vrk3, Vsig10, Vsir, Vti1b, Vwa1, Vwa5a, Was, Washc3, Wbp2nl, Wbscr25, Wdr19, Wdr31, Wdr35, Wdr36, Wdr37, Wdr38, Wdr4,
Wdr41, Wdr47, Wdr54, Wdr55, Wdr59, Wdr6, Wdr62, Wdr72, Wdr93, Wfdc16, Wfdc3, Wfs1, Whrn, Wipf2, Wiz, Wnk2, Wnt10a, Wnt2, Wnt2b, Wnt4, Wnt7a, Wnt8a, Wnt9a, Wsb1, Wwox,
Xiap, Xkr4, Xkr5, Xrcc1, Xrcc2, Xrcc5, Xrn1, Yae1d1, Ybx2, Yeats4, Yif1a, Yipf1, Zbed5-ps, Zbp1, Zbtb18, Zbtb3, Zbtb40, Zbtb7b, Zbtb8a, Zc2hc1a, Zc2hc1c, Zc3h12d, Zc3h3, Zc3h7b, Zc3hav1l,
Zcchc17, Zcchc3, Zcchc9, Zcrb1, Zcwpw1, Zdhhc2, Zdhhc21, Zdhhc24, Zdhhc8, Zeb2, Zfhx3, Zfp1008, Zfp105, Zfp108, Zfp111, Zfp112, Zfp128, Zfp133-ps, Zfp14, Zfp160, Zfp184, Zfp185, Zfp202, Zfp213, Zfp235,
Zfp248, Zfp26, Zfp273, Zfp28, Zfp280c, Zfp280d, Zfp286, Zfp30, Zfp300, Zfp316, Zfp346, Zfp382, Zfp385a, Zfp420, Zfp429, Zfp457, Zfp458, Zfp459, Zfp473, Zfp493, Zfp52, Zfp523, Zfp53, Zfp541, Zfp558,
Zfp572, Zfp575, Zfp579, Zfp583, Zfp60, Zfp608, Zfp612, Zfp619, Zfp629, Zfp641, Zfp646, Zfp647, Zfp65, Zfp652, Zfp664, Zfp677, Zfp688, Zfp69, Zfp707, Zfp710, Zfp719, Zfp738, Zfp747, Zfp758, Zfp763,
Zfp764, Zfp780b, Zfp781a, Zfp783, Zfp786, Zfp81, Zfp819, Zfp82, Zfp85os, Zfp867, Zfp868, Zfp870, Zfp873, Zfp882, Zfp90, Zfp92, Zfp93, Zfp933, Zfp938, Zfp940, Zfp941, Zfp944, Zfp945, Zfp948, Zfp953,
Zfp954, Zfp963, Zfp964, Zfp974, Zfpl1, Zic2, Zic3, Zik1, Zim1, Zkscan14, Zkscan16, Zkscan4, Zmat3, Zmat4, Zmpste24, Zmynd10, Zmynd11, Znhit1, Zpbp, Zpbp2, Zscan2, Zscan20, Zswim1, Zswim2, Zswim7,
Zxdc
